# 170 min post first-cleavage Ce

Organism: Caenorhabditis elegans
Source: WormBase development annotations

The time period encompassing the 170th minute post first cleavage at 20 Centigrade with respect to Sulston's lineage tree.

Genes expressed at this stage: WBPaper00040986 (104):
- mir-57 (ncRNA)
- end-1 (GATA-type domain-containing protein)
- saeg-2 (Suppressor of activated egl-4 protein 2)
- gadr-1 (pseudo)
- mab-5 (Homeobox protein mab-5)
- cep-1 (Transcription factor cep-1)
- lin-11 (Protein lin-11)
- dpy-31 (Zinc metalloproteinase dpy-31)
- egl-27 (Egg-laying defective protein 27;GATA-type domain-containing protein)
- ceh-32 (Homeobox protein ceh-32)
- lsy-27 (Zinc finger protein lsy-27)
- ceh-6 (Homeobox protein ceh-6)
- myrf-2 (Myelin regulatory factor homolog 2, N-terminal)
- ceh-41 (Homeobox domain-containing protein)
- sdc-2 (Sex determination and dosage compensation protein sdc-2)
- tps-2 (Alpha,alpha-trehalose-phosphate synthase;Trehalose-6-phosphate phosphatase C-terminal domain-containing protein)
- nob-1 (Homeobox protein nob-1)
- hmg-11 (HMG)
- ZK185.1 (C2H2-type domain-containing protein;Coiled-coil domain-containing protein 52)
- isw-1 (Chromatin-remodeling complex ATPase chain isw-1)
- eor-1 (C2H2-type domain-containing protein;Zinc finger protein)
- attf-2 (AT hook Transcription Factor family)
- his-72 (Histone H3.3 type 2)
- nhr-69 (Nuclear hormone receptor family member nhr-69)
- pha-4 (Defective pharyngeal development protein 4)
- cdc-5L (Cell division cycle 5-like protein)
- elt-1 (GATA-type domain-containing protein;Transcription factor elt-1)
- ref-2 (Zinc finger transcription factor ref-2)
- ceh-21 (Homeobox protein ceh-21)
- C50F7.5 (Basic proline-rich protein)
- nhr-79 (Nuclear hormone receptor family member nhr-79;Nuclear receptor domain-containing protein)
- T22C8.3 (C2H2-type domain-containing protein)
- dhhc-10 (Palmitoyltransferase)
- nhr-23 (Nuclear hormone receptor family member nhr-23)
- C25D7.10 (TPT domain-containing protein)
- nfyb-1 (Nuclear transcription factor Y subunit nfyb-1)
- glp-1 (glp-1/Notch intracellular domain)
- hlh-3 (Helix-loop-helix protein 3)
- egl-5 (Homeobox protein egl-5)
- fkh-4 (Forkhead box protein fkh-4)
- zip-9 (BZIP domain-containing protein)
- sea-1 (T-box transcription factor 18)
- pbrm-1 (Bromo domain-containing protein;HMG box domain-containing protein)
- madf-10 (MADF domain-containing protein)
- irx-1 (Putative iroquois-class homeodomain protein irx-1)
- swsn-7 (ARID domain-containing protein;SWI/SNF chromatin remodeling complex subunit swsn-7)
- hmg-1.2 (High mobility group protein 1.2)
- F21D5.9 (C2H2-type domain-containing protein)
- ref-1 (Regulator of fusion ref-1)
- tbx-38 (T-box protein 38)
- tbx-8 (T-box transcription factor tbx-8)
- lin-13 (Zinc finger protein lin-13)
- moe-3 (CCCH-type zinc finger protein moe-3)
- nhr-57 (Nuclear hormone receptor family member nhr-57)
- mel-28 (Protein mel-28)
- pal-1 (Homeobox protein pal-1)
- pgp-2 (ABC-type xenobiotic transporter)
- eef-1A.1 (Elongation factor 1-alpha)
- lir-2 (C2H2-type domain-containing protein)
- pax-3 (Paired box protein 3 homolog)
- mml-1 (BHLH domain-containing protein;Protein WBSCR14 homolog)
- ceh-43 (Homeobox domain-containing protein;Homeobox protein ceh-43)
- lin-1 (ETS domain-containing protein)
- hlh-26 (Helix-loop-helix protein 26)
- nhr-68 (NR LBD domain-containing protein;Nuclear hormone receptor family member nhr-68)
- alr-1 (Homeobox ARX homolog alr-1)
- mep-1 (MOG interacting and ectopic P-granules protein 1)
- cwn-1 (Protein Wnt-1)
- elt-2 (Transcription factor elt-2)
- elt-6 (Transcription factor elt-6)
- aptf-4 (Transcription factor aptf-4)
- pros-1 (Homeobox protein prospero homolog 1)
- unc-130 (Forkhead box protein unc-130)
- dsl-1 (Delta-like protein dsl-1)
- ceh-27 (Homeobox domain-containing protein)
- tbx-37 (T-box protein 37)
- sup-37 (C2H2-type domain-containing protein)
- sma-9 (Transcription factor sma-9)
- hlh-1 (Myoblast determination protein 1 homolog)
- sdz-28 (BTB domain-containing protein)
- attf-4 (AT hook-containing protein attf-4)
- F16B12.6 (DUF7747 domain-containing protein)
- pes-1 (Forkhead box protein pes-1)
- nhr-25 (Nuclear hormone receptor family member nhr-25)
- vab-7 (Homeobox protein vab-7)
- pgp-3 (Multidrug resistance protein pgp-3)
- sdz-38 (C2H2-type domain-containing protein)
- lin-32 (Protein lin-32)
- tlp-1 (Zinc finger protein tlp-1)
- tbx-9 (T-box transcription factor tbx-9)
- hnd-1 (Hand transcription factor 1)
- skr-8 (Skp1-related protein)
- cnd-1 (Neurogenic differentiation factor 1)
- tbx-11 (Putative T-box protein 11)
- R144.3 (C2H2-type domain-containing protein)
- rbm-26 (C3H1-type domain-containing protein;RRM domain-containing protein)
- nhr-2 (Nuclear hormone receptor family member nhr-2)
- B0310.2 (C2H2-type domain-containing protein;Putative zinc finger protein B0310.2)
- dpl-1 (Transcription factor dpl-1)
- ceh-36 (Homeobox protein ceh-36)
- lin-26 (Transcription factor lin-26)
- lin-39 (Homeobox protein lin-39)
- die-1 (C2H2-type domain-containing protein)
- hsp-3 (Heat shock 70 kDa protein C)

Identifier: WBls:0000281
Parent terms: is a occurrent; is a C. elegans life stage occurring during gastrulation; part of gastrulating embryo Ce
